Transcription factor: Ahr (aryl hydrocarbon receptor)
Species: Rattus norvegicus
Database: TFLink, small- and large-scale evidence

Targets (546):
Ubqln1 Abcb4 Cpsf6 Dpy19l3 Aldh7a1 Atp6v1g2 Spopl Snd1 Fbxw5 Otud4 Srsf3 Cyp1b1 Vdac1 Prep Amd1 Rpl15 Nfic Msh2 Tmco1 Eno1 Serpine1 Gnb2 Adprh Btd Qng1
Timm17a Ajuba Abcg3l3 Xrcc5 Cep295 Chordc1 Zc3h10 Csrnp1 Yy1 Hps6 Bcar3 Retreg2 Agfg2 Pld3 Tert Prpf40a Mtm1 Dnajc16 Erlin1 Crebrf Ak4 Atp6v1b2 Rabgap1l Scd Vnn3
Cand1 Itih3 Pdcl3 Mgme1 Cyp3a18 Cnppd1 Cyp8b1 Hspd1 Qdpr Atf6 Hsp90b1 Etv6 Slc35b1 Ufsp2 Vegfa Usp8 Zfp36l2 S100pbp Myd88 Cyp2c23 Cyp4f39 Synpo Cgnl1 Hgfac Ccdc62
Rtn3 Higd1a Rcan3 Cisd2 Ceacam20 Depdc7 Pcsk6 Ccl9 Rgn Hspa8 Bid Tbck Tnfrsf19 Proser1 Lect2 Cyp3a23-3a1 Abcc4 Nrp1 Pck1 Bbs5 Pzp2 Rab2a Cep44 Ebpl Pex2
Tf Nqo1 Jade2 H4c2 Abcb1b Tbx3 Stat6 Cltc Slco2b1 Opa3 Sart3 Ube2q1 Tatdn2 Agt Hsd11b1 Bhlhe40 Acot5 Pitpnb Fhip1a Adcy10 Tsku Klkb1 Aldob Nr1d1 Rpl3
Nwd2 Slc1a4 Tbc1d7 Get4 Ets1 Lbp Nabp1 Acsl1 Zfp428 Psmc5 Galnt10 Laptm4a Impa2 Nlrc4 Pars2 Acot7 Ccdc59 Mrpl44 Steep1 Cdk11b Osgin1 Inhbe Rarb Junb Sod3
Ext1 Cfi Klhl9 Mipol1 Cnn3 Zfp35 Upb1 Rpl22-ps2 Insig1 Ypel2 Acsl5 Jarid2 Pcmtd2 Znhit6 Nfkbil1 Atad5 Gys2 Hacl1 Zfp90 Atp5f1c Clcn4 Oas1b Vtn Prex2 Map2k7
Atp6v0d1 Pten Esd Crat Taf1d Neurl3 Atad3a Zfp292 Apoa5 Acat2 Cyp2e1 Pgam1 Prkag1 Cul9 Usp2 Cfap298 Nsun2 Dmxl2 Rad17 Fgl1 Ube2e1 Ppp1r15a Pink1 Rab10 Ptpa
Rnf4 Polr1c Ces1f Il33 Cp Bcl2l11 Cyp2b1 Ccno Zscan26 Gdi2 Cyp2c6 Ptprf Samd4a Atp6v1c1 Tpk1 Net1 LOC362863 Lekr1 Slc25a10 Birc6 Pisd Insig2 Mtf2 Abt1 Albfm1
Iscu Lgals8 Pcbp4 Hgd Prg4 C3 Zbtb44 Tmem86b Tbc1d2 Abcb11 Podxl LOC501233 Usp45 Yipf3 Nr0b2 Cks2 Psme3 Efemp2 Catsperd Mcfd2 Rpa1 Nhlrc3 Gdf15 Nomo1 Hsph1
Numbl Arl6ip6 Dio1 Ddx24 Ints6 Ddx54 Sap130 Atf4 Meis1 Pccb Cdh2 Ccdc38 Prxl2c Med15 Ndufaf5 Lcor Nfkbiz Zdhhc6 Ino80e Zfat Cyp7a1 Yars1 Abcb1a Vapb Masp1
Tbc1d9 Id3 Abhd5 Selenoi Gnl3 Nt5dc1 Rab1a Echdc3 Vwa2 Macir Bhmt Xbp1 Acaa1a Rnase4 Zkscan8 Atp5mc2 Alpk1 Hirip3 Eprs1 Sptlc2 Brd1 Kbtbd4 Hes1 Tlx3 Pemt
Rragc Phyh Syf2 Cited2 Mthfs Hacd3 Ftsj3 Esf1 Depdc1 Sde2 Dhrsx Taf3 Vps26b Slc30a10 Axin2 Akr1d1 Lrrc58 Hsf2bp Il6r Mat1a As3mt Ppp1r15b Hsd17b11 Etnk2 Prps1l3
Rora Rheb Ugt2b1 Uprt Asph Rps26l1 Cep19 Slc16a6 Ddb2 Vps26c Bnip2 Cxcl1 Gtf2e2 Emc3 Lmbrd1 Vti1a Nek2l1 Rap2a Psmg1 Zc3hav1 Xdh Rita1 Gin1 Neu2 Tvp23b
Akr7a2 Dpysl2 Hspe1 Hspa9 Ackr3 Gmnn Snupn Rnf126 Acsm5 Cog4 Adck1 Yaf2 Rai14 Golga2 Ldah Esam Cnot9 Cherp Cdca2 Fmo1 Rrp1b Arid2 Tsnax Parp1 Sardh
Pbrm1 Cdkn1b Gkap1 Lsm3 LOC100362981 Fam20a Snx5 Ndufs3 Wipf3 Ephx1 Nono Xrcc2 Zswim8 Pipox Aox1 Zfp467 Morc2 Sf3b5 Ptgr3 Zbtb25 Cox5a Txnl1 Mysm1 Rpl5 Creg1
Pik3ap1 Irgq Clptm1 Pon3 Ppfibp2 Mia2 Slc13a2 Aopep Ift25 Rnf7 Uxt Pmvk Slc27a5 Fam107b Fbxo8 Erbb3 Amz2 Sall1 Ube2v2 Tnfsf18 Cct4 Fetub Paxbp1 Swi5 Atp5f1d
Sf3b3 Pik3r3 C5h9orf43 Cul1 Hykk Asb4 Gprc5c Susd6 Canx Fbxo33 Eif2b3 LOC501038 Wars2 Xpc Slc66a1 Mgst1 Perp Rell1 Pcid2 Trib1 Rrp1 Elp6 Tmt1a Repin1 Irs3
Svil Kdm3a Zfp787 P2rx4 Scamp4 Max Gorasp2 Ak6 Acot12 Acmsd Adamts10 Rbpj Mast3 Map4k1 Gpat3 Por Cyp1a1 Gemin6 Dynll1 Icam1 Phospho1 Gnpnat1 Dot1l Yif1a Med26
Ccdc122 Nfe2l2 Slc6a6 Me1 Hsdl2 Sapcd2 Lgr4 Krr1 Hipk3 Bms1 Sh2d4a Uspl1 Aldh3a2 Cfap96 Map7d1 Taf9 Cfhr4 Pald1 Mt2 Eid1 Fezf1 Mknk2 Supv3l1 Tiparp Slc23a1
Ppp1r3c Uqcc6 Zfp644 Lrrc42 Scaf8 Lonp1 Aldoa Gsta5 Wdr7 Ppp3ca Rbm15 Aimp1 Kctd20 Dnajb6 Slc6a12 Klhdc8a Slc25a47 Agpat3 Asgr1 Pabpc4 Gtf2i Kdm2a Tmem250 Chka Srd5a1
Cyp2b3 Ces1c Kctd9 Tada1 Hapstr1 Immt Kin Pole3 Ldha Abhd13 Slc35d1 Smyd4 Gcnt2 Trap1 Smarca4 Wdsub1 Tmem230 Lacc1 Inhca Erlin2 Ints9
